branchiootorenal syndrome
Homo sapiens, Alliance of Genome Resources disease annotations

A syndrome characterized by branchial arch anomalies (branchial fistulas, clefts, or cysts), hearing impairment, structural defects of the outer, middle, and inner ear, and renal abnormalities.

Identifier: DOID:14702
Synonyms: BOR syndrome; branchio-otorenal dysplasia; branchiootorenal dysplasia; BRANCHIOOTORENAL SPECTRUM DISORDERS; Branchio-Oto-Renal Syndrome; Branchio-Otorenal Syndrome
Parent terms: is a autosomal dominant disease; is a chromosomal disease; is a syndrome; is a Premature Aging; is a Multiple Abnormalities
Child terms with annotated genes: branchiootic syndrome (2); branchiootorenal syndrome 1 (1); branchiootorenal syndrome 2 (1)
Evidence codes: IAGP association of genotype and phenotype; IEA electronic annotation

Associated genes (8):
- SIX4 (SIX homeobox 4): implicated via orthology, IEA based on unc-39 (Cel)
- SIX5 (SIX homeobox 5): implicated via orthology, IEA based on unc-39 (Cel)
- EYA2 (EYA transcriptional coactivator and phosphatase 2): implicated via orthology, IEA based on eya (Dme)
- EYA4 (EYA transcriptional coactivator and phosphatase 4): implicated via orthology, IEA based on eya (Dme)
- EYA1 (EYA transcriptional coactivator and phosphatase 1): implicated, IAGP PMID:16491411; IAGP PMID:9361030; IAGP PMID:17637804; 1 more | implicated via orthology, IEA based on Eya1 (Mmu), eya (Dme)
- PAX1 (paired box 1): implicated, IAGP
- EYA3 (EYA transcriptional coactivator and phosphatase 3): implicated via orthology, IEA based on eya (Dme)
- SIX1 (SIX homeobox 1): implicated via orthology, IEA based on Six1 (Mmu) | implicated, IAGP PMID:15141091; IAGP PMID:17637804; IAGP PMID:18330911; 1 more
